Organism: Homo sapiens
Source: DisGeNET, all sources
Class: Finding

Score 0.1 to 0.3 (8):
COL6A3, ITPR1, MPZ, PMP22, CACNA1G, TUBB4A, ANO3, CARS2

Disease: Upper limb postural tremor
UMLS: C1867138
